Organism: Aspergillus nidulans FGSC A4
Source: Gene Ontology annotations
Aspect: biological process
Evidence codes: IBA biological aspect of ancestor

Genes annotated directly (3):
- ANIA_06533 (protein hypA): involved in, IBA
- ANIA_01038 (transport protein particle complex II subunit TRS130): involved in, IBA
- ANIA_11500 (TRAPP subunit TRS20): involved in, IBA

GO term: early endosome to Golgi transport
The directed movement of substances from early endosomes to the Golgi.
Identifier: GO:0034498
Synonyms: PGE to Golgi transport; post-Golgi endosome to Golgi transport
Parent terms: is a retrograde transport, endosome to Golgi; is a Golgi vesicle transport
